Organism: Homo sapiens
Source: miEAA, MNDR precursor

microRNAs (412):
hsa-mir-197 hsa-mir-1181 hsa-mir-600 hsa-mir-30b hsa-mir-34c hsa-mir-378a hsa-mir-619 hsa-mir-320e hsa-mir-624 hsa-mir-342 hsa-mir-448 hsa-mir-1915 hsa-mir-935 hsa-mir-520c hsa-mir-615 hsa-mir-127 hsa-mir-493 hsa-mir-132 hsa-mir-601 hsa-mir-518e hsa-mir-520g hsa-mir-2110 hsa-mir-211 hsa-mir-151a hsa-mir-100
hsa-mir-199b hsa-mir-302d hsa-mir-650 hsa-mir-671 hsa-mir-519d hsa-mir-429 hsa-mir-1246 hsa-mir-198 hsa-mir-331 hsa-mir-28 hsa-mir-30a hsa-mir-572 hsa-mir-148a hsa-mir-660 hsa-mir-1245a hsa-mir-532 hsa-mir-369 hsa-mir-191 hsa-mir-410 hsa-mir-328 hsa-mir-10b hsa-mir-483 hsa-mir-125a hsa-mir-455 hsa-mir-487a
hsa-mir-629 hsa-mir-140 hsa-mir-520a hsa-mir-449c hsa-mir-658 hsa-mir-301b hsa-mir-379 hsa-mir-22 hsa-mir-571 hsa-mir-552 hsa-mir-499b hsa-mir-648 hsa-let-7i hsa-mir-374a hsa-mir-10a hsa-mir-18a hsa-let-7c hsa-mir-20a hsa-mir-1224 hsa-mir-657 hsa-mir-1322 hsa-mir-522 hsa-mir-32 hsa-mir-143 hsa-mir-21
hsa-mir-106a hsa-mir-635 hsa-mir-511 hsa-mir-1202 hsa-mir-663a hsa-mir-142 hsa-mir-107 hsa-mir-451b hsa-mir-25 hsa-mir-1260a hsa-mir-610 hsa-mir-204 hsa-mir-498 hsa-mir-23b hsa-mir-193a hsa-mir-659 hsa-mir-590 hsa-mir-490 hsa-mir-222 hsa-mir-1179 hsa-mir-652 hsa-mir-210 hsa-mir-23a hsa-mir-627 hsa-mir-641
hsa-mir-187 hsa-mir-505 hsa-mir-504 hsa-mir-662 hsa-mir-599 hsa-mir-1266 hsa-mir-411 hsa-mir-567 hsa-mir-370 hsa-mir-216b hsa-mir-513c hsa-mir-1275 hsa-mir-542 hsa-mir-130a hsa-mir-2355 hsa-mir-99b hsa-mir-605 hsa-mir-34a hsa-mir-152 hsa-mir-451a hsa-mir-15b hsa-mir-367 hsa-mir-3163 hsa-mir-155 hsa-mir-340
hsa-mir-1296 hsa-mir-223 hsa-mir-630 hsa-mir-655 hsa-mir-1256 hsa-mir-569 hsa-mir-326 hsa-mir-1303 hsa-mir-423 hsa-mir-708 hsa-mir-432 hsa-mir-421 hsa-mir-570 hsa-mir-373 hsa-mir-561 hsa-mir-621 hsa-mir-346 hsa-mir-1228 hsa-mir-378b hsa-mir-640 hsa-mir-507 hsa-mir-584 hsa-mir-300 hsa-mir-382 hsa-mir-518b
hsa-mir-1305 hsa-mir-2861 hsa-mir-589 hsa-mir-663b hsa-mir-363 hsa-mir-525 hsa-mir-510 hsa-mir-3940 hsa-mir-616 hsa-mir-494 hsa-mir-922 hsa-mir-335 hsa-mir-1229 hsa-mir-365a hsa-mir-591 hsa-mir-431 hsa-mir-885 hsa-mir-642a hsa-mir-450b hsa-mir-3151 hsa-mir-628 hsa-mir-520f hsa-mir-582 hsa-mir-646 hsa-mir-1271
hsa-mir-1323 hsa-mir-362 hsa-mir-361 hsa-mir-1249 hsa-mir-766 hsa-mir-497 hsa-mir-33a hsa-mir-1180 hsa-mir-135b hsa-mir-325 hsa-mir-500a hsa-mir-337 hsa-mir-147b hsa-mir-502 hsa-mir-183 hsa-mir-99a hsa-mir-96 hsa-mir-595 hsa-mir-200c hsa-mir-324 hsa-mir-454 hsa-mir-675 hsa-mir-517a hsa-mir-484 hsa-mir-487b
hsa-mir-1183 hsa-mir-298 hsa-mir-95 hsa-mir-377 hsa-mir-485 hsa-mir-583 hsa-mir-216a hsa-mir-378g hsa-mir-1234 hsa-mir-30e hsa-mir-376b hsa-mir-374b hsa-mir-372 hsa-mir-409 hsa-mir-625 hsa-mir-136 hsa-mir-647 hsa-mir-642b hsa-mir-548c hsa-mir-491 hsa-mir-744 hsa-mir-302f hsa-mir-1207 hsa-mir-34b hsa-mir-942
hsa-mir-517c hsa-mir-338 hsa-mir-513b hsa-mir-196b hsa-mir-185 hsa-mir-339 hsa-mir-548b hsa-mir-19a hsa-mir-33b hsa-mir-520h hsa-mir-193b hsa-mir-106b hsa-mir-519e hsa-mir-371a hsa-mir-3186 hsa-mir-323a hsa-mir-520d hsa-mir-224 hsa-mir-378i hsa-mir-4306 hsa-mir-200b hsa-mir-1469 hsa-mir-190a hsa-mir-611 hsa-mir-330
hsa-mir-3196 hsa-mir-378h hsa-mir-758 hsa-mir-503 hsa-mir-150 hsa-mir-1909 hsa-mir-637 hsa-mir-539 hsa-mir-27b hsa-mir-508 hsa-mir-378f hsa-mir-381 hsa-mir-1290 hsa-let-7g hsa-mir-424 hsa-mir-302e hsa-mir-661 hsa-mir-1236 hsa-mir-544a hsa-mir-383 hsa-mir-636 hsa-mir-384 hsa-mir-433 hsa-mir-933 hsa-mir-718
hsa-mir-26b hsa-mir-378e hsa-mir-4257 hsa-mir-622 hsa-mir-1245b hsa-mir-186 hsa-mir-92b hsa-mir-545 hsa-mir-192 hsa-mir-602 hsa-mir-141 hsa-mir-633 hsa-mir-577 hsa-mir-98 hsa-mir-1287 hsa-mir-134 hsa-mir-205 hsa-mir-495 hsa-mir-614 hsa-mir-320a hsa-mir-596 hsa-mir-551a hsa-mir-557 hsa-mir-711 hsa-mir-574
hsa-mir-301a hsa-mir-1297 hsa-mir-449a hsa-mir-632 hsa-mir-767 hsa-mir-302c hsa-let-7d hsa-mir-449b hsa-mir-195 hsa-mir-598 hsa-mir-500b hsa-mir-564 hsa-mir-122 hsa-mir-208a hsa-mir-146b hsa-mir-612 hsa-mir-1299 hsa-mir-1286 hsa-mir-638 hsa-mir-345 hsa-mir-1273c hsa-mir-524 hsa-mir-492 hsa-mir-603 hsa-mir-506
hsa-mir-378c hsa-mir-375 hsa-mir-302a hsa-mir-765 hsa-let-7b hsa-mir-30d hsa-mir-147a hsa-mir-526b hsa-mir-146a hsa-mir-1227 hsa-mir-523 hsa-mir-944 hsa-mir-299 hsa-mir-654 hsa-mir-760 hsa-mir-17 hsa-mir-18b hsa-mir-518c hsa-mir-190b hsa-mir-668 hsa-mir-544b hsa-mir-592 hsa-mir-617 hsa-mir-3148 hsa-mir-151b
hsa-mir-208b hsa-mir-938 hsa-mir-297 hsa-mir-31 hsa-mir-1827 hsa-mir-93 hsa-mir-149 hsa-mir-181c hsa-mir-182 hsa-mir-422a hsa-mir-296 hsa-mir-144 hsa-mir-575 hsa-mir-769 hsa-mir-518f hsa-mir-215 hsa-mir-181d hsa-mir-20b hsa-mir-212 hsa-mir-154 hsa-mir-452 hsa-mir-323b hsa-mir-145 hsa-mir-593 hsa-mir-302b
hsa-mir-27a hsa-mir-139 hsa-mir-29c hsa-mir-221 hsa-mir-520e hsa-mir-519b hsa-let-7e hsa-mir-148b hsa-mir-489 hsa-mir-1301 hsa-mir-499a hsa-mir-130b hsa-mir-29a hsa-mir-1231 hsa-mir-188 hsa-mir-1293 hsa-mir-608 hsa-mir-425 hsa-mir-376c hsa-mir-527 hsa-mir-217 hsa-mir-365b hsa-mir-202 hsa-mir-133b hsa-mir-874
hsa-mir-15a hsa-mir-520b hsa-mir-200a hsa-mir-488 hsa-mir-214 hsa-mir-1247 hsa-mir-501 hsa-mir-126 hsa-mir-873 hsa-mir-1471 hsa-mir-519c hsa-mir-1258

microRNA set: Graft vs host disease
